Abnormal Zygomatic Arch Morphology MP:0004469
Mus musculus, Enrichr library MGI Mammalian Phenotype Level 4 2024

Set type: genes associated with a phenotype
Resource: http://www.informatics.jax.org/

Genes (10):
Cebpb Tbx1 Gja1 Zmpste24 Ednra Idua Fgfr2 Crkl Tcof1 Lmna
